Organism: Homo sapiens
Source: ChEA3 tissue library, urinary
Content: genes co-expressed with the factor in samples of this tissue

Co-expressed genes (300):
NHLRC2, ALMS1, BIRC6, BPTF, MON2, ZBTB37, ZNF81, THADA, ZNF451, CEP192, AQR, MCM9, HELZ, ZNF460, ARID2, DOP1A, REV3L, SMG1, ZNF292, ATAD2B, ICE2, SHPRH, NF1, CLASP2, TAS2R30,
USP34, KMT2C, UBN2, DICER1, OMG, GDAP2, ATM, ZNF780B, PBRM1, ERCC6L2, ZNF207, HACE1, RAD51B, TAS2R13, PCNX1, GPATCH2L, PIKFYVE, LINS1, NPAT, TOGARAM1, ZFX, ZNF407, KDM5A, TAS2R64P, CPLANE1,
AFG2A, SPICE1, RP11-474L11.5, DMTF1, ZNF587B, CEP350, LATS1, MBD5, GPR22, RALGAPA1, RICTOR, ZMYM2, RC3H1, RAPGEF6, ZNF417, SCAF11, USP15, PHF3, SMCHD1, ZFYVE16, SENP6, VPS13B, PUS7L, ATG2B, ASH1L,
FBXL4, CHD6, PHF20L1, SMG1P3, TASOR, LCOR, VPS8, ZNF736, PIK3C3, TAS2R15P, UBR1, KANSL1, ZNF37BP, ZFP14, UBR2, ATR, DENND4A, ALG10B, SLF2, PANK3, SBNO1, DDX6, CHD9, ZFYVE26, ZNF708,
ZNF776, ZNF484, MLH3, ZNF780A, ZNF507, ZNF543, ZBTB40, ZNF772, PCM1, RIF1, TAS2R19, NKTR, CEP295, PIAS2, ZNF678, INTS6, MKLN1, ZNF100, ANGEL2, MYCBP2, TNRC6B, ZFP30, PSMD10P1, PHIP, TUT4,
HECTD1, NAA25, SNX13, SPG11, EVI5, GS1-124K5.2, PGAP1, AC002543.2, RBM22P4, POU2F1, ZNF107, FAM135A, RP11-75A9.3, RP11-420K10.1, ZNF235, ZNF264, NSD1, GRK3, CLDN20, RUFY2, AKAP11, SENP5, USP45, S100PBP, ATF7IP,
ARID1B, RNF169, RP11-578F21.1, ZNF652, SRP72P2, DGKE, ZNF644, RP11-124L9.1, ZNF121, MED23, USP37, ZNF546, RP11-477E3.2, MMS22L, SCAF8, CTD-2566J3.2, NUFIP2, ZNF236, PROX2, ZNF224, CACUL1, APC, N4BP2L2, ZBED6, ZNF562,
ZNF594, ZNF623, WDR7, TIGD1, UBE3D, MYSM1, ZNF75D, PTAR1, GK5, ZNF254, RANBP17, SMG1P1, RP11-491H9.3, XPO4, RBM41, HEATR5B, SLX4IP, AP004289.1, TET2, RELCH, RPL7P49, DDX18P5, RP11-5N19.3, ZNF33A, BRWD3,
FZD3, TULP4, CENPC, ERCC6, MED13L, VPS13C, BRAF, ZSCAN23, RP11-177N22.2, HOOK3, KMT2A, CEP97, RP4-814D15.1, RP11-631M21.7, DCLRE1C, DOCK7, TAS2R43, NIP7P3, BTAF1, BLTP1, MIB1, TNPO1P1, DDHD1, INSYN2A, BCAS3,
ZNF551, RP11-176H8.1, VPS13D, USF3, TYRO3P, SMC5, FARP2, RBM15, AVL9, NAPB, OGT, RP3-472M2.2, UBR5, AC083875.2, ZNF234, ZYG11B, ZNF782, CEP83, RGPD8, ARL17B, TAS2R50, CTDSPL2, CRLF3, SLC30A7, MCPH1,
ZDHHC21, SETD2, POU5F2, TBCK, WDR27, PFN1P2, SYDE2, NOPCHAP1, REV1, ZNF814, TBC1D32, RBM39, FANCM, ZZZ3, ZNF268, PRR14L, ZNF621, CCDC144BP, ALG13, WDR33, TRIM13, ZNF587, PPARGC1B, YTHDC2, RP11-351O1.4,
SCAI, HERC1, RANBP2, ZNF283, MYO9A, LRRC37A2, ZNF37A, PRP4K, MRTFB, SFT2D2, LRBA, RP11-705C15.2, ZKSCAN1, PPP6R3, VPS13A, DCP2, RABGAP1L, INO80D, AP004290.1, POFUT3, CPSF2, TAS2R63P, MPHOSPH9, ZNF714, C6orf163

Transcription factor: MGA (MAX dimerization protein MGA)
